pro-B cell differentiation
Rattus norvegicus, Gene Ontology annotations

The process in which a precursor cell type acquires the specialized features of a pro-B cell. Pro-B cells are the earliest stage of the B cell lineage and undergo heavy chain D and J gene rearrangements, although they are not fully committed.

Identifier: GO:0002328
Synonyms: pro-B lymphocyte differentiation
Parent terms: is a lymphoid progenitor cell differentiation
Aspect: biological process
Evidence codes: ISO sequence orthology

Genes annotated directly (5):
- Xrcc4 (X-ray repair cross complementing 4): acts upstream of or within, ISO
- Lig4 (DNA ligase 4): acts upstream of or within, ISO
- Prkdc (protein kinase, DNA-activated, catalytic subunit): acts upstream of or within, ISO
- Sox4 (SRY-box transcription factor 4): involved in, ISO
- Flt3 (Fms related receptor tyrosine kinase 3): acts upstream of or within, ISO | involved in, ISO
